Organism: Homo sapiens
Source: Enrichr library DisGeNET
Set type: genes associated with a disease
Resource: https://www.disgenet.org

Genes (40):
ADH1B, ALAS2, ALDH2, APC, CDAN1, CSF1R, EGR1, GATA1, KIF23, KIT, LARS1, NAAA, PAFAH1B1, RMRP, RPL11, RPL15, RPL18, RPL26, RPL27, RPL35, RPL35A, RPL5, RPS10, RPS14, RPS17,
RPS19, RPS24, RPS26, RPS27, RPS28, RPS29, RPS7, SF3B1, SFXN4, TCN2, TET2, TP53, TSR2, YWHAE, ZRSR2

Gene set: Anemia, Macrocytic
